Organism: Rattus norvegicus
Source: Gene Ontology annotations
Aspect: biological process
Evidence codes: IBA biological aspect of ancestor; ISO sequence orthology; ISS sequence or structural similarity

Genes annotated directly (3):
- Afg2b (AAA ATPase AFG2B): involved in, IBA
- Spast (spastin): involved in, ISS; ISO
- Vcp (valosin-containing protein): involved in, IBA

GO term: mitotic spindle disassembly
The controlled breakdown of the spindle during a mitotic cell cycle.
Identifier: GO:0051228
Synonyms: mitotic spindle breakdown; mitotic spindle catabolism; mitotic spindle degradation; spindle breakdown during mitosis; spindle degradation during mitosis; spindle disassembly during mitosis
Parent terms: is a mitotic spindle organization; is a spindle disassembly
